# Mouse 53 Vip

Organism: Mus musculus
Source: Enrichr library Allen Brain Atlas 10x scRNA 2021
Set type: marker genes of a cell type
Resource: https://portal.brain-map.org/

Up-regulated or higher (14):
Tcte2, Traf6, Glra2, 4930590L20Rik, Rnd3, Dlx1, Shtn1, Podxl2, Osbpl9, Aff2, Lrrc3b, Kansl1l, Rgs8, Grpr

Down-regulated or lower (128):
Abi2 Abr Adgrl1 Ap1s1 Ap2a2 Apba2 Aplp1 Arf1 Arl8b Astn1 Atp6v0a1 Atp6v1b2 Atrnl1 Bbln Bsn Cacna1e Calr Camk2b Cx3cl1 Dlg4 Dmtn Dnajc6 Dnm1 Dnm1l Efr3a
Eno2 Ensa Exoc4 Faim2 Fam135b Gabbr2 Gas7 Ghitm Glp2r Gng13 Got1 Gria3 Grin2a Grina Ina Jph4 Kansl1 Kcnd2 Kcnh7 Kcnj3 Kcnq3 Kctd16 Khdrbs3 Kif5a Kmt2e
Lpgat1 Map1a Marchf7 Mbnl2 Mef2d Mmd mt-Nd3 mt-Nd5 Mtpn Myo5a Nav3 Ndrg3 Nfix Nrcam Nrsn1 Nudt3 Ociad1 Olfm1 Pgam1 Pgm2l1 Pkia Pak1 Pkn2 Pnma8b Ppme1
Ppp1r9a Ppp2ca Ppp2r2c Prickle2 Prkacb Prkcg Ptprg Rab11fip4 Reps2 Rnf157 Rock2 Rtf1 Ryr2 Scn1b Scn8a Serpini1 Sgcz Sipa1l1 Sirpa Slc12a5 Slc22a17 Slc32a1 Slc4a10 Slc6a17 Slc8a1
Smim13 Spag5 Spock1 Sptan1 Add1 Ssh2 Stx1b Sult4a1 Syt7 Tagln3 Tmeff2 Tmem132b Tmod2 Tnik Tomm20 Tpi1 Tpm1 Tppp Tpt1 Trim37 Trpm7 Tsc22d1 Tuba4a Ube2e2 Wasf1
Wbp2 Wdr7 Ywhaq
